DDX41 (Homo sapiens): relations recorded in curated interaction databases

DDX41 interacts with ABL1 (IntAct) [PMID 17474147]; ACIN1 (IntAct) [PMID 25920683]; ADAR (IntAct) [PMID 25920683]; AHCY (IntAct) [PMID 28877994]; AIDA (IntAct/BioGRID) [PMID 32296183]; ANKRD50 (IntAct/BioGRID) [PMID 28514442, 33961781]; ANXA1 (IntAct) [PMID 23754495]; AQR (IntAct) [PMID 25920683]; ARID4B (BioGRID) [PMID 33961781]; ARL8A (BioGRID) [PMID 33961781]; BAP1 (BioGRID) [PMID 35446349]; BCR (BioGRID) [PMID 36736316]; BIRC3 (BioGRID) [PMID 30948266]; BRD2 (BioGRID) [PMID 31753913, 36736316]; BRD3 (BioGRID) [PMID 31753913]; BRD4 (BioGRID) [PMID 32416067]; BRD7 (BioGRID) [PMID 30940648]; BRMS1L (IntAct/BioGRID) [PMID 28514442]; CBY1 (IntAct/BioGRID) [PMID 27173435]; CCNF (BioGRID) [PMID 36114006]; CCP110 (IntAct) [PMID 35709258]; CDC40 (IntAct) [PMID 25920683]; CDC5L (IntAct/BioGRID) [PMID 20467437, 25920683]; CDK11A (BioGRID) [PMID 36736316]; CDK11B (IntAct/BioGRID) [PMID 25920683, 36736316].
DDX41 interacts with CEP170 (IntAct) [PMID 35709258]; CEP250 (BioGRID) [PMID 23443559]; CEP70 (IntAct/BioGRID) [PMID 25416956]; CFTR (IntAct) [PMID 36012204]; CHAF1A (BioGRID) [PMID 21209461]; CHCHD1 (BioGRID) [PMID 32877691]; CHD3 (BioGRID) [PMID 28977666]; CHD4 (BioGRID) [PMID 28977666]; CHERP (IntAct) [PMID 25920683]; CHMP4B (BioGRID) [PMID 31586073]; CIT (BioGRID) [PMID 31586073]; CLVS2 (BioGRID) [PMID 26344197]; COIL (BioGRID) [PMID 34079125]; CPSF1 (IntAct) [PMID 25920683]; CPSF2 (IntAct) [PMID 25920683]; CPSF3 (IntAct) [PMID 25920683]; CPSF6 (IntAct) [PMID 25920683]; CREM (BioGRID) [PMID 35227662]; CRK (IntAct) [PMID 17474147]; CRNKL1 (IntAct) [PMID 25920683]; CSAG2 (IntAct) [PMID 32761762]; CSAG3 (IntAct) [PMID 32761762]; CSNK2A1 (IntAct/BioGRID) [PMID 28514442, 32707033, 33961781, 36736316]; CSNK2A2 (IntAct/BioGRID) [PMID 28514442, 32707033, 33961781, 36736316]; CSNK2A3 (BioGRID) [PMID 36736316].
DDX41 interacts with CTNNBL1 (IntAct) [PMID 25920683]; CTTN (IntAct) [PMID 28877994]; CUL3 (IntAct/BioGRID) [PMID 21145461]; CWC22 (IntAct) [PMID 25920683]; DDRGK1 (BioGRID) [PMID 32807901]; DDX17 (IntAct) [PMID 25920683]; DDX23 (IntAct/BioGRID) [PMID 25920683, 34079125]; DDX39A (IntAct) [PMID 25920683]; DDX39B (IntAct) [PMID 25920683]; DDX47 (IntAct) [PMID 25920683]; DDX5 (IntAct) [PMID 25920683]; DHX15 (IntAct) [PMID 25920683]; DHX40 (BioGRID) [PMID 34079125]; DHX8 (IntAct/BioGRID) [PMID 25920683, 34079125]; DHX9 (IntAct) [PMID 25920683]; DIPK2A (IntAct) [PMID 29666759]; DVL2 (IntAct/BioGRID) [PMID 26496610]; DYNLT1 (BioGRID) [PMID 28718761]; E2F3 (IntAct) [PMID 22157815]; EFTUD2 (IntAct) [PMID 25920683]; EIF4A3 (IntAct/BioGRID) [PMID 25920683, 29395067]; EP300 (BioGRID) [PMID 33742100]; ERCC6 (BioGRID) [PMID 26030138]; ESR2 (IntAct/BioGRID) [PMID 21182203, 29509190]; FAM20C (BioGRID) [PMID 32149426].
DDX41 interacts with FBL (IntAct) [PMID 25920683]; FBXW7 (BioGRID) [PMID 33658012]; FIP1L1 (IntAct) [PMID 25920683]; FMR1 (IntAct) [PMID 25920683]; FUS (IntAct) [PMID 25920683]; FYN (IntAct) [PMID 17474147]; GLDC (BioGRID) [PMID 34244482]; GZMH (BioGRID) [PMID 33961781]; H2AC4 (BioGRID) [PMID 27248496]; H2AC8 (BioGRID) [PMID 27248496]; H3-3A (BioGRID) [PMID 36089195]; H3-3B (BioGRID) [PMID 36089195]; H4C1 (BioGRID) [PMID 30804502]; H4C11 (BioGRID) [PMID 30804502]; H4C12 (BioGRID) [PMID 30804502]; H4C13 (BioGRID) [PMID 30804502]; H4C14 (BioGRID) [PMID 30804502]; H4C15 (BioGRID) [PMID 30804502]; H4C16 (BioGRID) [PMID 30804502]; H4C2 (BioGRID) [PMID 30804502]; H4C3 (BioGRID) [PMID 30804502]; H4C4 (BioGRID) [PMID 30804502]; H4C5 (BioGRID) [PMID 30804502]; H4C6 (BioGRID) [PMID 30804502]; H4C8 (BioGRID) [PMID 30804502].
DDX41 interacts with H4C9 (BioGRID) [PMID 30804502]; HDAC6 (IntAct/BioGRID) [PMID 23752268]; HECTD1 (BioGRID) [PMID 29511261]; HERC2 (BioGRID) [PMID 29511261]; HEXIM1 (BioGRID) [PMID 29845934]; HNF4A (BIND) [PMID 14988562]; HNRNPA0 (IntAct) [PMID 25920683]; HNRNPA1 (IntAct) [PMID 25920683]; HNRNPA2B1 (IntAct) [PMID 25920683]; HNRNPA3 (IntAct) [PMID 25920683]; HNRNPAB (IntAct) [PMID 25920683]; HNRNPC (IntAct) [PMID 25920683]; HNRNPCL1 (IntAct) [PMID 25920683]; HNRNPD (IntAct) [PMID 25920683]; HNRNPDL (IntAct) [PMID 25920683]; HNRNPF (IntAct) [PMID 25920683]; HNRNPH1 (IntAct) [PMID 25920683]; HNRNPH2 (IntAct) [PMID 25920683]; HNRNPH3 (IntAct) [PMID 25920683]; HNRNPK (IntAct) [PMID 25920683]; HNRNPL (IntAct) [PMID 25920683]; HNRNPM (IntAct) [PMID 25920683]; HNRNPR (IntAct) [PMID 25920683]; HNRNPU (IntAct) [PMID 25920683]; HNRNPUL2 (IntAct) [PMID 25920683].
DDX41 interacts with HOOK2 (IntAct) [PMID 34882091]; HSCB (IntAct/BioGRID) [PMID 28380382]; HTATSF1 (IntAct) [PMID 25920683]; HTT (IntAct) [PMID 32814053]; IFI16 (BioGRID) [PMID 31665637]; IK (IntAct) [PMID 25920683]; IKZF1 (BioGRID) [PMID 35583604]; IKZF3 (BioGRID) [PMID 35583604]; ISY1 (IntAct) [PMID 25920683]; IWS1 (IntAct) [PMID 25920683]; JMJD6 (IntAct/BioGRID) [PMID 24981860]; JUN (IntAct) [PMID 25609649]; KIF14 (BioGRID) [PMID 31586073]; KIF23 (BioGRID) [PMID 31586073]; KLC2 (BioGRID) [PMID 30217970]; LARP7 (BioGRID) [PMID 29845934]; LIN28A (BioGRID) [PMID 24778252]; LUC7L3 (IntAct) [PMID 25920683]; MAGOH (IntAct) [PMID 25920683]; MAP1B (BioGRID) [PMID 35777956]; MAP1LC3B (IntAct) [PMID 20562859]; MAP4K2 (BioGRID) [PMID 32640226]; MAPK1 (IntAct/BioGRID) [PMID 31980649]; MATR3 (IntAct) [PMID 25920683]; MAX (BIND) [PMID 12808131].
DDX41 interacts with MEPCE (BioGRID) [PMID 29845934]; MFAP1 (IntAct) [PMID 25920683]; MOV10 (BioGRID) [PMID 22658674]; MPHOSPH10 (IntAct) [PMID 25920683]; MYC (BIND/BioGRID) [PMID 12808131, 29467282, 35013218, 36424410]; MYCN (BioGRID) [PMID 35013218]; NAPA (IntAct) [PMID 28877994]; NAPG (IntAct) [PMID 28877994]; NCBP3 (IntAct) [PMID 32960270]; NCL (IntAct/BioGRID) [PMID 25920683, 27049334]; NKAP (IntAct/BioGRID) [PMID 22365833, 24981860, 28514442, 33961781]; NKAPL (IntAct/BioGRID) [PMID 32296183]; NOL11 (IntAct) [PMID 25920683]; NOL9 (IntAct) [PMID 25920683]; NONO (IntAct) [PMID 25920683]; NOS1AP (IntAct/BioGRID) [PMID 28514442, 33961781]; NR2C2 (BioGRID) [PMID 30463901]; NTRK1 (BioGRID) [PMID 25921289]; NXF1 (BioGRID) [PMID 22658674]; OASL (IntAct/BioGRID) [PMID 30833792]; OBSL1 (BioGRID) [PMID 24711643]; ODF2 (IntAct) [PMID 35709258]; OGT (BioGRID) [PMID 32994395]; PARP1 (BioGRID) [PMID 34079125]; PCBP1 (IntAct) [PMID 25920683].
DDX41 interacts with PCBP2 (IntAct) [PMID 25920683]; PHGDH (IntAct) [PMID 28877994]; PIH1D1 (BioGRID) [PMID 28515276]; PINK1 (BioGRID) [PMID 31300519]; PITRM1 (BioGRID) [PMID 26344197]; PLEKHA4 (BioGRID) [PMID 31091453]; PLEKHA7 (IntAct) [PMID 28877994]; PLRG1 (IntAct) [PMID 25920683]; PNN (IntAct/BioGRID) [PMID 25920683, 28514442, 33961781]; POC5 (IntAct) [PMID 35709258]; POLDIP3 (IntAct) [PMID 25920683]; PRKN (BioGRID) [PMID 35509820]; PRP4K (IntAct) [PMID 25920683]; PRPF19 (IntAct) [PMID 25920683]; PRPF31 (IntAct) [PMID 25920683]; PRPF38A (IntAct) [PMID 25920683]; PRPF40A (IntAct) [PMID 25920683]; PRPF6 (IntAct) [PMID 25920683]; PRPF8 (IntAct) [PMID 25920683]; PSMA5 (BioGRID) [PMID 34831298]; PTBP1 (IntAct) [PMID 25920683]; PUM3 (IntAct) [PMID 25920683]; PWP2 (IntAct) [PMID 25920683]; RAF1 (BioGRID) [PMID 36244648]; RALY (IntAct) [PMID 25920683].
DDX41 interacts with RBM10 (IntAct) [PMID 25920683]; RBM15 (IntAct) [PMID 25920683]; RBM17 (IntAct) [PMID 25920683]; RBM22 (IntAct) [PMID 25920683]; RBM25 (IntAct) [PMID 25920683]; RBM28 (IntAct) [PMID 25920683]; RBM39 (IntAct) [PMID 25920683]; RBM8A (IntAct) [PMID 25920683]; RBMX (IntAct) [PMID 25920683]; RC3H1 (BioGRID) [PMID 30209976]; RIGI (BioGRID) [PMID 32513696]; RNF113A (BioGRID) [PMID 35819319]; RNPS1 (IntAct/BioGRID) [PMID 17353931, 25920683, 28514442]; RPL31 (BioGRID) [PMID 34079125]; RPN1 (IntAct) [PMID 28877994]; RPRD1B (IntAct) [PMID 28877994]; RPS6 (BioGRID) [PMID 34079125]; RPS6KA2 (BioGRID) [PMID 36736316]; RPSA (IntAct) [PMID 28877994]; RRBP1 (IntAct) [PMID 28877994]; RSPRY1 (IntAct) [PMID 28877994]; RUNX1 (BioGRID) [PMID 28533407]; SAFB (IntAct) [PMID 25920683, 28877994]; SAP18 (IntAct) [PMID 25920683]; SART1 (IntAct) [PMID 25920683].
DDX41 interacts with SDC4 (IntAct) [PMID 28877994]; SEC13 (IntAct) [PMID 28877994]; SEC23A (IntAct) [PMID 28877994]; SEC23B (IntAct) [PMID 28877994]; SEC24C (IntAct) [PMID 28877994]; SEH1L (IntAct) [PMID 28877994]; SEMA7A (IntAct) [PMID 28877994]; SEPHS1 (IntAct) [PMID 28877994]; SEPTIN2 (IntAct) [PMID 28877994]; SEPTIN7 (IntAct) [PMID 28877994]; SERPINH1 (IntAct) [PMID 28877994]; SET (IntAct) [PMID 28877994]; SETD1A (IntAct) [PMID 28877994]; SF1 (IntAct) [PMID 25920683, 28877994]; SF3A1 (IntAct) [PMID 25920683]; SF3A3 (IntAct) [PMID 25920683]; SF3B1 (IntAct) [PMID 25920683]; SF3B2 (IntAct) [PMID 25920683]; SF3B3 (IntAct) [PMID 25920683]; SFPQ (IntAct) [PMID 25920683, 28877994]; SGF29 (IntAct) [PMID 28877994]; SGTA (IntAct) [PMID 28877994]; SH3GL1 (IntAct) [PMID 28877994]; SH3KBP1 (IntAct) [PMID 28877994]; SHKBP1 (IntAct) [PMID 28877994].
DDX41 interacts with SHMT2 (BioGRID) [PMID 22658674]; SIAH1 (IntAct/BioGRID) [PMID 25416956]; SIN3A (IntAct/BioGRID) [PMID 28514442, 33961781]; SIPA1L3 (IntAct) [PMID 28877994]; SLBP (IntAct) [PMID 28877994]; SLC16A11 (IntAct) [PMID 28666119]; SLFN11 (BioGRID) [PMID 33536335]; SMC5 (IntAct) [PMID 36373674]; SMN1 (IntAct) [PMID 28877994]; SMN2 (IntAct) [PMID 28877994]; SMTN (IntAct) [PMID 28877994]; SNRNP200 (IntAct) [PMID 25920683]; SNRNP40 (IntAct/BioGRID) [PMID 25920683, 37689310]; SNRNP70 (IntAct/BioGRID) [PMID 25920683, 28877994, 29802200]; SNRPA (BioGRID) [PMID 35271311]; SNRPB (IntAct/BioGRID) [PMID 25920683, 35271311]; SNRPD1 (IntAct) [PMID 25920683]; SNRPD2 (IntAct) [PMID 25920683]; SNRPD3 (IntAct) [PMID 25920683]; SNRPE (IntAct) [PMID 25920683]; SNW1 (IntAct/BioGRID) [PMID 20467437, 25920683, 28877994]; SNX9 (IntAct) [PMID 28877994]; SON (IntAct) [PMID 25920683]; SORBS1 (IntAct) [PMID 28877994]; SORBS2 (IntAct) [PMID 28877994].
DDX41 interacts with SOX2 (BioGRID) [PMID 21280222]; SPINT1 (IntAct) [PMID 28877994]; SPTAN1 (IntAct) [PMID 28877994]; SPTBN1 (IntAct) [PMID 28877994]; SQSTM1 (IntAct) [PMID 28877994]; SRC (IntAct) [PMID 28877994]; SRP9 (BioGRID) [PMID 24981860]; SRRM1 (IntAct) [PMID 25920683]; SRRM2 (IntAct/BioGRID) [PMID 25920683, 28514442, 28877994]; SRRT (IntAct) [PMID 28877994]; SRSF1 (IntAct) [PMID 25920683]; SRSF10 (IntAct) [PMID 25920683]; SRSF12 (IntAct) [PMID 25920683]; SRSF2 (IntAct) [PMID 25920683]; SRSF3 (IntAct) [PMID 25920683]; SRSF4 (IntAct) [PMID 25920683]; SRSF5 (IntAct) [PMID 25920683]; SRSF6 (IntAct) [PMID 25920683]; SRSF7 (IntAct) [PMID 25920683]; SRSF8 (IntAct) [PMID 25920683]; SRSF9 (IntAct) [PMID 25920683]; SSR1 (IntAct) [PMID 28877994]; STAU1 (BioGRID) [PMID 30948266]; STIP1 (BioGRID) [PMID 33239621]; STK17A (BioGRID) [PMID 36736316].
DDX41 interacts with STK17B (BioGRID) [PMID 36736316]; STOML2 (IntAct) [PMID 28877994]; STON2 (IntAct) [PMID 28877994]; SUGP2 (IntAct) [PMID 25920683]; SYNCRIP (IntAct) [PMID 25920683]; TARDBP (IntAct) [PMID 25920683]; TBC1D9 (IntAct/BioGRID) [PMID 26496610]; TCAF1 (BioGRID) [PMID 33961781]; THOC2 (IntAct) [PMID 25920683]; THOC6 (IntAct) [PMID 25920683]; THRAP3 (IntAct) [PMID 25920683]; TIPARP (BioGRID) [PMID 35439318]; TRA2A (IntAct) [PMID 25920683]; TRA2B (IntAct) [PMID 25920683]; TRIM24 (BioGRID) [PMID 35803934]; TRIM26 (BioGRID) [PMID 33373584]; TRIM37 (BioGRID) [PMID 33194618]; TRIM41 (BioGRID) [PMID 33373584]; TRIM67 (BioGRID) [PMID 36215168]; TUBG1 (BioGRID) [PMID 30217970]; U2AF1 (IntAct) [PMID 25920683]; U2AF2 (IntAct) [PMID 25920683]; U2SURP (IntAct) [PMID 25920683]; UBE2O (BioGRID) [PMID 36273042]; UBR5 (BioGRID) [PMID 31365120].
DDX41 interacts with UFL1 (BioGRID) [PMID 32807901]; USP36 (IntAct/BioGRID) [PMID 19615732]; USP39 (IntAct) [PMID 25920683]; VIRMA (IntAct) [PMID 25920683]; WDR77 (BioGRID) [PMID 28977470]; WTAP (IntAct) [PMID 25920683]; XAB2 (IntAct) [PMID 25920683]; YBX1 (IntAct) [PMID 25920683]; YWHAG (IntAct/BioGRID) [PMID 36931259]; ZC3H18 (BioGRID) [PMID 29298432]; ZNF330 (BioGRID) [PMID 34079125]; ZRANB1 (BioGRID) [PMID 35944360]; ZRANB2 (IntAct) [PMID 25920683].
DDX41 is in a complex with ACIN1 (CORUM) [PMID 12226669]; ALYREF (CORUM) [PMID 11991638, 12226669]; AQR (CORUM) [PMID 11991638, 12226669]; BCAS2 (CORUM) [PMID 12226669]; BUD13 (CORUM) [PMID 12226669]; BUD31 (CORUM) [PMID 12226669]; CACTIN (CORUM) [PMID 11991638, 12226669]; CD2BP2 (CORUM) [PMID 12226669]; CDC40 (CORUM) [PMID 11991638, 12226669]; CDC5L (CORUM) [PMID 11991638, 12226669]; CDK12 (CORUM) [PMID 12226669]; CFAP20 (CORUM) [PMID 12226669]; CIRBP (CORUM) [PMID 12226669]; CPSF6 (CORUM) [PMID 12226669]; CRNKL1 (CORUM) [PMID 11991638, 12226669]; CTNNBL1 (CORUM) [PMID 12226669]; CWC15 (CORUM) [PMID 11991638, 12226669]; CWC22 (CORUM) [PMID 11991638, 12226669]; CWC27 (CORUM) [PMID 11991638]; DDX17 (CORUM) [PMID 12226669]; DDX23 (CORUM) [PMID 11991638, 12226669]; DDX39B (CORUM) [PMID 12226669]; DDX3X (CORUM) [PMID 12226669]; DDX46 (CORUM) [PMID 12226669]; DDX5 (CORUM) [PMID 11991638, 12226669].
DDX41 is in a complex with DHX15 (CORUM) [PMID 12226669]; DHX16 (CORUM) [PMID 12226669]; DHX35 (CORUM) [PMID 11991638]; DHX38 (CORUM) [PMID 11991638, 12226669]; DHX8 (CORUM) [PMID 11991638, 12226669]; DHX9 (CORUM) [PMID 12226669]; DNAJC8 (CORUM) [PMID 12226669]; EFTUD2 (CORUM) [PMID 11991638, 12226669]; EIF4A3 (CORUM) [PMID 11991638, 12226669]; ESS2 (CORUM) [PMID 11991638, 12226669]; FRG1 (CORUM) [PMID 11991638]; GPATCH1 (CORUM) [PMID 11991638]; HNRNPA1 (CORUM) [PMID 11991638]; HNRNPA2B1 (CORUM) [PMID 11991638]; HNRNPA3 (CORUM) [PMID 11991638]; HNRNPC (CORUM) [PMID 11991638]; HNRNPF (CORUM) [PMID 11991638]; HNRNPH1 (CORUM) [PMID 11991638]; HNRNPK (CORUM) [PMID 11991638]; HNRNPM (CORUM) [PMID 11991638]; HNRNPR (CORUM) [PMID 11991638]; HNRNPU (CORUM) [PMID 11991638]; HTATSF1 (CORUM) [PMID 12226669]; IGF2BP3 (CORUM) [PMID 12226669]; IK (CORUM) [PMID 12226669].
DDX41 is in a complex with ISY1 (CORUM) [PMID 11991638, 12226669]; LSM2 (CORUM) [PMID 11991638, 12226669]; LSM3 (CORUM) [PMID 11991638, 12226669]; LSM4 (CORUM) [PMID 12226669]; LSM6 (CORUM) [PMID 12226669]; LSM7 (CORUM) [PMID 12226669]; LUC7L3 (CORUM) [PMID 12226669]; MAGOH (CORUM) [PMID 11991638, 12226669]; MFAP1 (CORUM) [PMID 12226669]; MOV10 (CORUM) [PMID 12226669]; MTREX (CORUM) [PMID 11991638, 12226669]; NCBP1 (CORUM) [PMID 12226669]; NCBP2 (CORUM) [PMID 12226669]; NUDT21 (CORUM) [PMID 12226669]; PABPC1 (CORUM) [PMID 11991638, 12226669]; PAXBP1 (CORUM) [PMID 12226669]; PLRG1 (CORUM) [PMID 11991638, 12226669]; PNN (CORUM) [PMID 11991638]; PPIE (CORUM) [PMID 11991638, 12226669]; PPIH (CORUM) [PMID 12226669]; PPIL1 (CORUM) [PMID 11991638, 12226669]; PPIL2 (CORUM) [PMID 12226669]; PPIL3 (CORUM) [PMID 11991638, 12226669]; PPM1G (CORUM) [PMID 12226669]; PPWD1 (CORUM) [PMID 11991638, 12226669].
DDX41 is in a complex with PRP4K (CORUM) [PMID 11991638, 12226669]; PRPF18 (CORUM) [PMID 12226669]; PRPF19 (CORUM) [PMID 11991638, 12226669]; PRPF3 (CORUM) [PMID 12226669]; PRPF31 (CORUM) [PMID 12226669]; PRPF4 (CORUM) [PMID 12226669]; PRPF40A (CORUM) [PMID 12226669]; PRPF6 (CORUM) [PMID 11991638, 12226669]; PRPF8 (CORUM) [PMID 11991638, 12226669]; PUF60 (CORUM) [PMID 12226669]; RALY (CORUM) [PMID 11991638]; RBM15 (CORUM) [PMID 12226669]; RBM17 (CORUM) [PMID 12226669]; RBM22 (CORUM) [PMID 11991638, 12226669]; RBM25 (CORUM) [PMID 12226669]; RBM39 (CORUM) [PMID 12226669]; RBM8A (CORUM) [PMID 11991638, 12226669]; RBMX (CORUM) [PMID 11991638]; RNPS1 (CORUM) [PMID 12226669]; SART1 (CORUM) [PMID 11991638, 12226669]; SF1 (CORUM) [PMID 12226669]; SF3A1 (CORUM) [PMID 11991638, 12226669]; SF3A2 (CORUM) [PMID 11991638, 12226669]; SF3A3 (CORUM) [PMID 11991638, 12226669]; SF3B1 (CORUM) [PMID 11991638, 12226669].
DDX41 is in a complex with SF3B2 (CORUM) [PMID 11991638, 12226669]; SF3B3 (CORUM) [PMID 11991638, 12226669]; SF3B4 (CORUM) [PMID 12226669]; SF3B6 (CORUM) [PMID 12226669]; SLU7 (CORUM) [PMID 11991638, 12226669]; SMNDC1 (CORUM) [PMID 12226669]; SMU1 (CORUM) [PMID 12226669]; SNRNP200 (CORUM) [PMID 11991638, 12226669]; SNRNP27 (CORUM) [PMID 12226669]; SNRNP40 (CORUM) [PMID 11991638, 12226669]; SNRNP70 (CORUM) [PMID 12226669]; SNRPA (CORUM) [PMID 12226669]; SNRPA1 (CORUM) [PMID 11991638, 12226669]; SNRPB (CORUM) [PMID 11991638, 12226669]; SNRPB2 (CORUM) [PMID 11991638, 12226669]; SNRPC (CORUM) [PMID 12226669]; SNRPD1 (CORUM) [PMID 11991638, 12226669]; SNRPD2 (CORUM) [PMID 11991638, 12226669]; SNRPD3 (CORUM) [PMID 11991638, 12226669]; SNRPE (CORUM) [PMID 11991638, 12226669]; SNRPF (CORUM) [PMID 11991638, 12226669]; SNRPG (CORUM) [PMID 11991638, 12226669]; SNU13 (CORUM) [PMID 12226669]; SNW1 (CORUM) [PMID 11991638, 12226669]; SPEN (CORUM) [PMID 12226669].
DDX41 is in a complex with SRRM1 (CORUM) [PMID 11991638, 12226669]; SRRM2 (CORUM) [PMID 11991638, 12226669]; SRRT (CORUM) [PMID 12226669]; SRSF1 (CORUM) [PMID 11991638, 12226669]; SRSF11 (CORUM) [PMID 12226669]; SRSF2 (CORUM) [PMID 12226669]; SRSF3 (CORUM) [PMID 12226669]; SRSF4 (CORUM) [PMID 12226669]; SRSF5 (CORUM) [PMID 12226669]; SRSF6 (CORUM) [PMID 12226669]; SRSF7 (CORUM) [PMID 12226669]; SRSF9 (CORUM) [PMID 12226669]; SYF2 (CORUM) [PMID 11991638, 12226669]; SYNCRIP (CORUM) [PMID 11991638]; TCERG1 (CORUM) [PMID 12226669]; TFIP11 (CORUM) [PMID 11991638, 12226669]; THOC1 (CORUM) [PMID 12226669]; THOC2 (CORUM) [PMID 12226669]; THOC3 (CORUM) [PMID 12226669]; THOC5 (CORUM) [PMID 12226669]; THOC6 (CORUM) [PMID 12226669]; THOC7 (CORUM) [PMID 12226669]; TRA2B (CORUM) [PMID 12226669]; TRIR (CORUM) [PMID 12226669]; TXNL4A (CORUM) [PMID 12226669].
DDX41 is in a complex with U2AF1 (CORUM) [PMID 11991638, 12226669]; U2AF2 (CORUM) [PMID 12226669]; U2SURP (CORUM) [PMID 12226669]; USP39 (CORUM) [PMID 12226669]; VIRMA (CORUM) [PMID 12226669]; WBP11 (CORUM) [PMID 12226669]; WDR83 (CORUM) [PMID 11991638]; WTAP (CORUM) [PMID 12226669]; XAB2 (CORUM) [PMID 11991638, 12226669]; ZCCHC8 (CORUM) [PMID 11991638]; ZNF207 (CORUM) [PMID 12226669].